GO term: threonine aldolase activity
Species: Gallus gallus
Database: Gene Ontology annotations
Description: Catalysis of the reaction: L-threonine = glycine + acetaldehyde.
Identifier: GO:0004793
Synonyms: L-threonine aldolase activity
Parent terms: is a aldehyde-lyase activity
Child terms with annotated genes: L-allo-threonine aldolase activity (1)
Aspect: molecular function
Evidence codes: IEA electronic annotation

Genes annotated directly (2):
- SHMT1 (serine hydroxymethyltransferase 1): enables, IEA
- LOC101747660 (uncharacterized LOC101747660): enables, IEA
